Set: GOBP_CD4_POSITIVE_CD25_POSITIVE_ALPHA_BETA_REGULATORY_T_CELL_DIFFERENTIATION
Species: Mus musculus
Database: MSigDB 2026.2.Mm, GO biological process
Description: CD4-positive, CD25-positive, alpha-beta regulatory T cell differentiation
Exact source: GO:0002361

Members (11):
- Kcnk18 (potassium channel, subfamily K, member 18)
- Tox (thymocyte selection-associated high mobility group box)
- Pla2g2d (phospholipase A2, group IID)
- Klhl25 (kelch-like 25)
- Gimap3 (GTPase, IMAP family member 3)
- Il2rg (interleukin 2 receptor, gamma chain)
- Tgfb1 (transforming growth factor, beta 1)
- Ncor1 (nuclear receptor co-repressor 1)
- Foxp3 (forkhead box P3)
- Fut7 (fucosyltransferase 7)
- Gimap5 (GTPase, IMAP family member 5)
